# membrane depolarization during atrial cardiac muscle cell action potential

Organism: Rattus norvegicus
Source: Gene Ontology annotations
Aspect: biological process
Evidence codes: ISO sequence orthology; ISS sequence or structural similarity

The process in which atrial cardiac muscle cell membrane potential changes in the depolarizing direction from the negative resting potential towards the positive membrane potential that will be the peak of the action potential.

Genes annotated directly (3):
- Cacnb2 (calcium voltage-gated channel auxiliary subunit beta 2): involved in, ISS; ISO
- Cacna1c (calcium voltage-gated channel subunit alpha1 C): involved in, ISS; ISO
- Scn5a (sodium voltage-gated channel alpha subunit 5): involved in, ISO

Identifier: GO:0098912
Parent terms: is a membrane depolarization during cardiac muscle cell action potential; part of atrial cardiac muscle cell action potential
